ZNF620 (zinc finger protein 620)
Homo sapiens, ChEA3 tissue library, brain

Content: genes co-expressed with the factor in samples of this tissue

Co-expressed genes (300):
MEIOC, RP11-153I24.5, TCF23, TMEM236, MMS22L, HELLS, GCNT3, ERV3-1, RP11-710E1.1, RP11-229P13.2, ZNF286A, RP11-307A17.2, CASP2, NCMAP, HMGN2, MRLN, ACSM2B, EFCAB3, C1orf56, CTCFL, AC156455.2, RHEX, CA5A, ORC6, ZNF556,
SRSF3, TOR1AIP2, NANOG, TNFRSF9, F2RL3, SLC5A1, BRCA1, ZNF738, H2AZ1, CYP4F8, EXOSC8, KCNA7, ZNF665, SACK1F, PHACTR4, TRIM72, HMGB2, IKZF3, LBR, PDE6A, FANCD2, NASP, CNOT9, CTD-2311M21.2, XKR5,
TMSB15A, FCRL2, ADNP, MTPAP, PCDHB1, DYNAP, HNRNPR, SLC22A25, RDH16, LCOR, WTAP, HCAR1, STMND1, TMEM33, C6orf132, ZNF736P11Y, CKS2, RP11-286N22.8, ZNF969P, ZNG1A, TRIM73, KCNK6, C1orf167, ZNF286B, ANKRD10,
PTBP2, SRSF7, ZBP1, LILRA2, SPN, GUSBP2, USHBP1, GGT6, RP1-76C18.1, TAF1L, NPFFR1, SCIN, IL23R, ADGRF1, LDHAL6CP, ZC3H12D, IL12RB1, KIR3DX1, AMD1P4, SET, LINC02898, PSMA3, KIN, MARVELD2, ZNF554,
NLRP12, SINHCAF, FCAR, ZBTB8B, AKAP13, STXBP4, LRRC74B, CENPK, MCOLN3, SMC3, CLEC4C, ALPK1, RP5-1000K24.2, CDKAL1, AP003068.18, ZNF793, SRSF10, DELEC1, C2orf68, SYNE2, CYP20A1, CHEK1, CCDC38, MARVELD3, ZNF730,
RP4-635E18.9, ZNF716, CSRP2, G6PC1, NIBAN3, C16orf54, SLC35D4, CA13, HMGB1, LILRB1, EIF2S3, BRIX1, CATIP, ILF2, QTRT2, CATSPERB, PTGES3L, SLFN12L, CCT6A3P, SLIRP-OT1, ARID2, TSLIG1, BARD1, NOP58, OCLN,
RP11-707O23.5, TNFAIP8, PTPN7, SHISAL2A, THADA, SFXN2, MOCOS, PIGR, SPATA31C1, ITK, DCLRE1C, TRA2A, CIROZ, IYD, C5AR2, FAM221A, ESCO2, PPP5D1P, ANP32E, UGT1A1, XRRA1, MZB1, TP53, MAPK1IP1L, GCSAML,
SEC14L6, MCM8, MCM3, PCLAF, THRAP3, NUDT19, CTC-281F24.3, CASP14, TGFBR1, THOC2, LRRD1, SRSF6, SKIDA1, RBMX, MRPL13, SUMO1, SLC30A7, PSMB5, RHD, SLC5A5, S1PR2, CSNK1A1, AC090955.5, RP11-192B18.1, RP1-197J16.2,
IAH1, RP11-43A1.1, ELOVL6, PRAMEF30P, GS1-466O4.2, SLX4IP, OR5AP1P, VN1R74P, RP11-586K12.5, CH17-223I5.1, RP11-468N14.1, RP11-73B2.3, TRIM60P10Y, RP11-567B20.1, CRX, RP11-21G20.4, IGLVVI-25-1, B4GALNT2P1, REXO1L4P, RP11-468N14.4, IGHVII-15-1, IGKV2D-19, IGHVIII-5-2, RP11-313I2.8, TSPY25P,
RP5-1125M8.3, IGLVVI-22-1, IGLV3-26, IGKV3-25, CTD-2526L21.2, RP1-139G21.4, KRTAP9-10P, MTCYBP8, GU182357.5, AC010141.6, RP11-196I18.2, RP11-429G17.2, IGKV3-31, CH17-60O17.6, IGHVIII-76-1, IGHV1-14, CDY8P, RP11-598F17.2, RP6-166C19.22, IGKV2-4, RP11-147B8.3, DEFB105B, RP1-43O17.2, CDY2B, IGLJ4,
RP11-163I18.2, RP5-1021I20.7, RP13-324D24.1, CTD-2358C21.2, CHEK2P3, RP11-539E17.3, RP1-197O17.3, OR4A17P, IGKV1D-32, RP11-651H2.1, TSPY16P, RP11-564H18.1, ZYXP1, RP1-81D8.6, AC078974.2, GU182338.2, RP11-417P24.1, KRT18P53, GU182360.3, RP11-1437A8.2, RP11-395E19.5, RP11-552E4.4, IGLV3-30, AC010086.5, IGHJ1P,
IGHD2OR15-2A, IGHD2OR15-2B, AC005042.1, AC006499.9, AC008622.1, AC010518.2, AC011380.1, AC012363.1, AC016734.1, AC022210.1, AC026449.1, AC055866.1, AC063956.1, AC063956.2, AC069499.1, AC073130.2, AC098784.1, AC104581.1, AC105009.1, AL135842.1, AL138751.1, AL158839.1, AL162426.1, AL356135.1, AP001888.1
